USF2 (upstream transcription factor 2, c-fos interacting)
Homo sapiens, RegNetwork

Targets (564):
PIGR RAB36 TERT FGA FXYD3 CYTIP CD79A ADAR CYP19A1 LINC01588 DSG3 KLC3 HYOU1 UBE2B INS ZNF175 NUP188 TRAP ITGAL H4C9 FMR1 NPNT PICALM APOC2 NEAT1
LAMA3 HOXB6 AGRP DNAJB9 TNNI3 SERPINB10 P2RY2 KRT13 PPIL2 PI4KA DSC2 GFI1 CLLU1 CCND2 FYB1 KLHL22 TNPO2 IRAG2 ABL1 EBI3 FBXW4P1 SLC35B2 WDR81 TESC POU2F1
HIF1A GRN PDE4DIP WASHC5 GLI1 BRCA1 ZNF718 BLOC1S1 LZTFL1 SNORD104 SLC36A1 ABCA1 NAGPA RPL12 APOA5 B4GALNT2 MARCHF8 KRT31 TSC2 H2BC5 PMAIP1 DLK2 CITED1 SLC1A3 DHX35
SUB1 LAMA4 IP6K1 RRAGB CAPG SGO1 MYO3B THAP5 RIMOC1 NIBAN3 PSMB9 ZFYVE26 PNP EME1 COMMD9 RMND1 SAE1 TRIM37 GPR132 SERPINB2 CLCN6 GABARAP CTSD ALG1 CHL1
SKAP2 RUNX3 MTHFR APOA2 DRC9 CXCR2 ACACA CD19 TRMO LIPC KIAA0930 FAM174C DHDDS SPI1 PTGS2 IGFL3 LY86 FNIP1 APP TRAF3 GBA1 TYMS NOL8 HCST PRMT1
SMCR8 BCLAF1 TSPAN31 SCAMP3 G6PC2 TOM1L2 CDKL3 GH2 ZNF587 GRHL3 SIRAL2 APC SLC35A5 ERBB3 SLC25A38 SIRAL1 ZNF460 CPNE5 CLEC17A DFFA SNAP29 CBS COMMD8 CD37 HPS1
CALCA THAP8 GLYR1 ZBTB40 HLA-DRB1 SP1 GALNS HLA-DQB1 GTF2H1 RRAGC ARSK MYL2 CD2 ZNF507 HPS5 EHF P2RY11 EIF3F PLCG2 SLC39A5 CSAG1 SUMF1 SLC33A1 WASHC2C HLA-DMA
GLA HMSD APOC3 HDGFL2 HLA-DPB1 ATP5F1A YDJC NSMCE2 AKT1S1 KAT5 CASP14 CCDC116 FIBCD1 CREBRF APOC1 EVL POU2F2 TOGARAM1 SERF2 FAHD1 KLHL12 HEXA NUDCD3 ATG3 KDM4C
MAGEA12 LAMC3 ROCK1P1 PPP2R3C TFF2 ICAM3 P4HA1 SLC35F3 CUTA DOLK ALB CTNS GHRL RBM15B CDK4 CEACAM21 LILRB1 FADS3 SPATA25 SIRT1 HNRNPH2 MAGEA2 IGF2R CXCR4 LINC00652
HSPB3 BOLA1 STMN1 TGM1 ATP2A2 PTPN7 ADNP2 ERP29 COL6A1 TMED6 CHGA DSG1 CTSA SLC12A6 DGKI SERPINE1 UBAP2L SF1 VPS26A TMEM116 AIF1L SHPK TUBGCP2 CD70 MRPS18C
APOBR UBE2Q1 TGFB2 HSD11B1L LAMP1 IGLL5 ACTMAP RAB3IL1 RDX ZCCHC7 IL3 MMRN2 CFTR LOC100270804 SHD CEL DMRT2 TOP3B GSDMA SDF2L1 HLA-DQA1 PF4 STAC3 BCL2 BCAS1
TSR3 DVL2 SGPL1 ILF3 LCN2 GBA1LP DFFB TYROBP LZTS1 PRAME CAD HOXC13 TMEM273 SNORA50C KLK8 CTCFL STAT5A CCDC32 GPR18 SPDEF MAGEC2 PRKCB HLA-DQA2 ATP6V0B HMOX1
NEURL2 NAPSA ADGRF4 FGD2 NEU4 NR5A1 PALS2 ST6GALNAC2 MYOC RCBTB1 ILF3-DT MRGPRF TNFRSF8 ZNF805 LTAP1 CEP162 ENPP2 BCR CEACAM5 RSPH14 CCNK FSHR NDUFAF5 ASCL1 NUP214
CSF1 DMKN SERPINB7 MYH9 SHISA9 SSR3 U2SURP WASHC2A IGFL1 GET4 CYP1B1 LAT XRCC6 PHF23 MYL11 TSPO TPP1 HOXB7 G6PC3 SOCS5 HELQ TRAPPC2L RNASEK UVRAG SP3
QRFP HEXA-AS1 VPS33A CAPS MARCHF9 SLC35D4 NAPA EEF2 RIPOR3 APOE KRT15 GPR15LG ASPSCR1 ANKRD30BL CDKL1 JSRP1 GTF2H2 WBP2 RASSF2 ADIRF CEACAM1 MICOS13 AGR3 THRB ATP6V0C
NPTN NSD2 HSPBAP1 SULT2A1 SPNS1 OSGEP HOXB4 HAGH SLC38A7 HLA-DRA GAA ZNF358 RC3H2 SPIB GPR183 H1-4 GNS MED28 TAF6L YPEL1 DRC3 PRAME-AS TBX5 CCNT1 ESF1
SLC60A2 HLA-DMB TDG CA5A NBPF1 SDR42E1 TBC1D17 ZNF280A AP5Z1 VPS11 SNRPA CEACAM6 P2RY8 BACC1 APEX1 LIPE QSOX1 ATP6V1G1 ATXN3 AMDHD2 THBS1 ANKRD12 EIF4G1 B2M SBSN
SGTA IL12RB1 GPR87 LMLN PIK3R5 SLC13A3 GPRASP3 NTHL1 DHPS WWP2 DENND1C CNPPD1 NKG7 FAHD2B HCAR2 CENPP SERPINB13 FUT3 ZC3H11A MYO16 LSR KRTDAP HOXA7 PRDX6 MAGEA2B
TMEM42 FCER1A KRT14 IAPP DSC1 SERPINB5 LRRC61 PIP4P1 CTSB AGR2 ATP6V0D1 RAD9A HLA-DPA1 NDC1 FCER2 SLC4A1 B4GALT5 ZNF280D PDX1 GNPTG CLCN7 CCNB1 DEGS2 SERPINE2 IL4I1
PLD3 SLC19A1 IFI27 CD59 CEBPA PSG1 LTB4R2 ADAMTS16 ASCL2 C19orf47 TGFB1 DNAJC8 BRCA2 DUSP12 NOTUM CTSH ARFGEF2 CYP1A2 RASAL3 LONP1 SNHG29 MAGEA3 PIP5K1A MFSD1 GSC
TKFC FNDC3A RBM15 MYH14 HP TBC1D16 COMMD4 PROM2 AGTRAP UBAP2 CD7 PMF1 ZNF280B PYGL AVP TSPEAR-AS2 SUPV3L1 ZNF595 PTPN6 EPAS1 BAX IRF2 QTRT1 SPPL3 DCPH1
ST6GALNAC1 ATP6V1C1 TNFRSF13B RAD23A ATP6V1H AFF4 ADGRF1 RPUSD4 DUSP1 CDK7 SERPINB3 RNASEH2C GRAMD2B CGA ANK1 HSH2D ITGB4 RETREG2 ETFB LAMTOR1 MAPK1 SYNGAP1 TOP3A WDR62 TCN2
RNFT2 ETV4 PKLR CACUL1 YBX1 ZNF292 MCOLN1 EIF4E FAF1 FBP1 CLN3 SYNRG DOHH ASPH
